Organism: Sus scrofa
Source: Gene Ontology annotations
Aspect: biological process
Evidence codes: IEA electronic annotation

Genes annotated directly (1):
- CTNNB1 (catenin beta 1): involved in, IEA

Further genes annotated to more specific terms (3):
NRP1, NRP2, SIX4

GO term: cranial ganglion development
The process whose specific outcome is the progression of a cranial ganglion over time, from its formation to the mature structure.
Identifier: GO:0061550
Parent terms: is a ganglion development; part of cranial nerve development
Child terms with annotated genes: trigeminal ganglion development (3); facioacoustic ganglion development (2)
